Organism: Homo sapiens
Source: ChEA3 tissue library, endocrine glands
Content: genes co-expressed with the factor in samples of this tissue

Co-expressed genes (300):
ZFYVE9, RANBP2, DOCK1, SCAF11, PJA2, SP1, CLIP4, GPR135, BLTP1, ATP8B1, MTR, MATR3, GLIS3, SETX, MON2, ZNF84, PTPN13, SPEN, URI1, RIPK1, ITPRID2, PRPF8, DDX31, PTPRJ, TCF20,
AC007000.10, MAP3K4, LIG3, SPECC1L, EIF4B, DNAJC10, CDC27, TASOR, MARF1, TASOR2, ASAP2, EIF4G3, HUWE1, CHD6, PDS5A, NR3C2, USP34, CAPN7, GOLGB1, LRP6, SPIN1, RBL2, ZNF507, TBC1D5, CTD-2553L13.7,
RALGAPB, PUM2, AFF1, ADGRA3, PIK3R4, WAPL, SLC5A3, CTNND1, RABGAP1, CEP192, TRAK1, VPS13D, RBAK, AC124312.1, CPLANE1, SNRNP200, PIK3CB, SACK1B, UTRN, MAGI1, HDLBP, DMXL1, SETBP1, ARHGEF12, GFPT1,
SMAD4, XRCC5, CTNNA1, ZNF740, ARHGAP29, PDIK1L, TOP2B, AHNAK, DDX10P1, WWC2, RAPGEF2, MYO5C, PHF3, TSTD2, SASH1, ARHGEF34P, ZDHHC2, ZNF518B, NPHP4, PRR14L, RP11-677M14.6, ADAR, PATJ, GTF2I, KIF13A,
MED28P3, COPA, LRP2, PTPN21, ABTB3, ATXN1, LRIG3, MYO9A, HECTD1, RP11-32B5.1, ATRN, ZNF214, SMAD3, PRKCI, SPTLC3, DDX17, SACM1L, TPR, NSD1, RELCH, MBTPS1, BPTF, RP11-73E6.2, ALMS1, ITGB3,
SLC4A4, PCM1, CCDC91, AFDN, AKAP11, LRBA, RNF38, TMTC2, HNRNPR, RALGAPA2, COL4A5, ZNF678, FER, LRRC37A4P, C2CD5, ZFP62, FLNB, WDR35, SYNE2, RYK, PIKFYVE, NF1, NEBL, SOS1, PBRM1,
MPDZ, RP5-1041C10.3, SPG11, GLG1, ZNF217, ATP8A1, KAT6B, SHPRH, EXOC7, QSER1, AC026348.1, MAP3K2, THADA, MDN1, POLI, APPL1, DYNC1H1, RP11-317B17.4, SYNCRIP, GOLGA3, CUL4B, NT5C2, CRYBG3, SETD3, GPR107,
RP11-162G10.1, RPL17P3, CLDN20, SPTAN1, MSH3, ZNF41, SCN8A, BCL2, EP400, SH3BGRL2, YLPM1, EXOC4, TRAPPC10, TGOLN2, CREBBP, LRP8, AFAP1L2, DLG1, JADE1, ZNF621, ATP1B1P1, REV1, TENM4, FAM185A, RP11-476C8.2,
MAPK14, ENPP7P12, NBR1, RAPH1, SLC2A3P4, ARHGEF5, EPB41L5, TMEM178B, DPY19L2P1, NCBP1, HECTD4, ZNF148, YEATS2, PRDM10, FAN1, HP1BP3, BOD1L1, RBM12B, GRHL2, GCNT1P1, CYFIP1, CABIN1, CPSF6, CNOT1, FOCAD,
DCAF8, ARID1B, GCN1, TM9SF2, CMTM4, CTC-493P15.2, CTC-471F3.5, DOCK5, ZXDC, BIRC6, ENPP7P10, CTAGE4, NR2C2, RP11-114N19.5, PPP6R3, OTUD4, SSR1P1, N4BP2, CDC42BPB, AC090945.1, ZZZ3, GTF3C1, MACF1, VPS13C, ITPR3,
SLTM, AC009237.11, TRIM2, NUP98, HSD17B4, WDR72, CH507-9B2.5, RNF169, RP11-403I13.10, DICER1, LRP11, RP11-528A10.2, ERCC6, MYCBP2, CEP290, DROSHA, SZT2, RNF13, RP11-255H23.2, DCDC2B, FAT4, AGAP1, CEP70, TUB, ARB2A,
KIAA1671, MYO5B, CCNL2P1, HERC2, NFRKB, SETD5, SLC20A2, NID2, TRIM44, DIDO1, CCDC9B, FAM13B, STT3B, SLC44A1, CCNI, AP000769.1, NMNAT1P1, HEG1, REPS1, RP11-73M18.11, ARAP2, WWOX, ITPR1, EGFR, MAPKAP1

Transcription factor: NFXL1 (nuclear transcription factor, X-box binding like 1)
